essential tremor 6
Homo sapiens, Rat Genome Database disease ontology annotations

An essential tremor that is characterized by adult-onset kinetic and/or postural tremor usually affecting the upper limbs and that has material basis in heterozygous trinucleotide GGC repeat expansion in the 5-prime untranslated region of the NOTCH2NLC gene on chromosome 1q21.

Identifier: DOID:0081295
Synonyms: ETM6; hereditary essential tremor 6
Parent terms: is a autosomal dominant disease; is a essential tremor
Evidence codes: IAGP association of genotype and phenotype

Genes annotated directly (3):
- KDM6A (lysine demethylase 6A): IAGP from ClinVar
- NOTCH2NLC (notch 2 N-terminal like C): IAGP from OMIM
- SCN4A (sodium voltage-gated channel alpha subunit 4): IAGP from ClinVar PMID:28492532
